GO term: stereocilium shaft
Species: Rattus norvegicus
Database: Gene Ontology annotations
Description: The shaft comprises the majority of the length of the stereocilium. This region is notable for the extreme stability of actin filaments, which are highly crosslinked into a parallel bundle.
Identifier: GO:0120043
Parent terms: is a cellular anatomical structure; part of stereocilium
Aspect: cellular component
Evidence codes: IBA biological aspect of ancestor; IEA electronic annotation; ISO sequence orthology

Genes annotated directly (3):
- Fchsd2 (FCH and double SH3 domains 2): located in, ISO
- Grxcr2 (glutaredoxin and cysteine rich domain containing 2): is active in, IBA | located in, IEA; ISO
- Triobp (TRIO and F-actin binding protein): located in, ISO
